Organism: Homo sapiens
Source: Enrichr library lncHUB lncRNA Co-Expression
Set type: genes whose expression correlates most with the named gene across public RNA-seq samples
Resource: https://amp.pharm.mssm.edu/lnchub/

Genes (100):
- ADGRF4 (adhesion G protein-coupled receptor F4)
- AMHR2 (anti-Mullerian hormone receptor type 2)
- ARHGAP23 (Rho GTPase activating protein 23)
- ASH2L (ASH2 like, histone lysine methyltransferase complex subunit)
- ATP2B3 (ATPase plasma membrane Ca2+ transporting 3)
- BAAT (bile acid-CoA:amino acid N-acyltransferase)
- BLCAP (BLCAP apoptosis inducing factor)
- CAPNS2 (calpain small subunit 2)
- CCDC69 (coiled-coil domain containing 69)
- CDCP2 (CUB domain containing protein 2)
- CLTB (clathrin light chain B)
- CMKLR2 (chemerin chemokine-like receptor 2)
- COQ10A (coenzyme Q10A)
- COX7B (cytochrome c oxidase subunit 7B)
- CRYBG2 (crystallin beta-gamma domain containing 2)
- CSDC2 (cold shock domain containing C2)
- CTSA (cathepsin A)
- CYB5B (cytochrome b5 type B)
- DAND5 (DAN domain BMP antagonist family member 5)
- EDA (ectodysplasin A)
- ERVV-2 (endogenous retrovirus group V member 2, envelope)
- FABP3 (fatty acid binding protein 3)
- FAM43B (family with sequence similarity 43 member B)
- FDXR (ferredoxin reductase)
- GINS3 (GINS complex subunit 3)
- GJB3 (gap junction protein beta 3)
- GJB5 (gap junction protein beta 5)
- GOT2 (glutamic-oxaloacetic transaminase 2)
- GPI (glucose-6-phosphate isomerase)
- GRAMD1B (GRAM domain containing 1B)
- GRPEL1 (GrpE like 1, mitochondrial)
- GSTA1 (glutathione S-transferase alpha 1)
- GSTA2 (glutathione S-transferase alpha 2)
- GSTA3 (glutathione S-transferase alpha 3)
- GSTA5 (glutathione S-transferase alpha 5)
- H2BW2 (H2B.W histone 2)
- HES2 (hes family bHLH transcription factor 2)
- HSPA9 (heat shock protein family A (Hsp70) member 9)
- IGFL1 (IGF like family member 1)
- IGFL4 (IGF like family member 4)
- INAFM1 (InaF motif containing 1)
- KLC3 (kinesin light chain 3)
- KLHDC8B (kelch domain containing 8B)
- LCORL (ligand dependent nuclear receptor corepressor like)
- LILRB5 (leukocyte immunoglobulin like receptor B5)
- LONP1 (lon peptidase 1, mitochondrial)
- LRRC25 (leucine rich repeat containing 25)
- LY6D (lymphocyte antigen 6 family member D)
- MAMSTR (MEF2 activating motif and SAP domain containing transcriptional regulator)
- MAP3K15 (mitogen-activated protein kinase kinase kinase 15)
- MED25 (mediator complex subunit 25)
- MGARP (mitochondria localized glutamic acid rich protein)
- MICALL1 (MICAL like 1)
- MOSPD1 (motile sperm domain containing 1)
- MPHOSPH6 (M-phase phosphoprotein 6)
- MTRNR2L1 (MT-RNR2 like 1 (pseudogene))
- MYBPC3 (myosin binding protein C3)
- NPTX2 (neuronal pentraxin 2)
- NR0B1 (nuclear receptor subfamily 0 group B member 1)
- NXF2 (nuclear RNA export factor 2)
- NXF2B (nuclear RNA export factor 2B)
- NXF5 (nuclear RNA export factor 5)
- PASD1 (PAS domain containing repressor 1)
- PEDS1 (plasmanylethanolamine desaturase 1)
- PERP (p53 apoptosis effector related to PMP22)
- PLBD2 (phospholipase B domain containing 2)
- PLP2 (proteolipid protein 2)
- PPIF (peptidylprolyl isomerase F)
- PPP1R13L (protein phosphatase 1 regulatory subunit 13 like)
- PRKACA (protein kinase cAMP-activated catalytic subunit alpha)
- PRSS38 (serine protease 38)
- PSMD7 (proteasome 26S subunit, non-ATPase 7)
- RARRES2 (retinoic acid receptor responder 2)
- RBM19 (RNA binding motif protein 19)
- RNF39 (ring finger protein 39)
- SFN (stratifin)
- SIGLEC11 (sialic acid binding Ig like lectin 11)
- SLC10A3 (solute carrier family 10 member 3)
- SLC41A3 (solute carrier family 41 member 3)
- SLC61A1 (solute carrier family 61 member 1)
- SLC8B1 (solute carrier family 8 member B1)
- SMIM10L2A (small integral membrane protein 10 like 2A)
- SMIM10L2B (small integral membrane protein 10 like 2B)
- SNCG (synuclein gamma)
- SSTR5 (somatostatin receptor 5)
- STAR (steroidogenic acute regulatory protein)
- SULT2A1 (sulfotransferase family 2A member 1)
- TCEAL9 (transcription elongation factor A like 9)
- TCP11X2 (t-complex 11 family, X-linked 2)
- TMEM266 (transmembrane protein 266)
- TMEM40 (transmembrane protein 40)
- TRIM29 (tripartite motif containing 29)
- TSR2 (TSR2 ribosome maturation factor)
- ULBP2 (UL16 binding protein 2)
- UQCC5 (ubiquinol-cytochrome c reductase complex assembly factor 5)
- USB1 (U6 snRNA biogenesis phosphodiesterase 1)
- ZBED10P (zinc finger BED-type containing 10, pseudogene)
- ZDHHC19 (zDHHC palmitoyltransferase 19)
- ZNF114 (zinc finger protein 114)
- ZNF275 (zinc finger protein 275)

Gene list: IGFL2-AS1
